Organism: Mus musculus
Source: singleCellBase
Tissue: Trachea

Markers, PMID 30283141 (4):
Cdh1 Epcam Krt14 Krt15

Markers, PMID 30283141 (3):
- Cdh1 (cadherin 1)
- Epcam (epithelial cell adhesion molecule)
- Scgb1a1 (secretoglobin, family 1A, member 1)

Markers, PMID 30283141 (3):
- Cdh1 (cadherin 1)
- Foxj1 (forkhead box J1)
- Epcam (epithelial cell adhesion molecule)

Cell type: Epithelial cells, Trachea
Subtypes: Basal; Secretory; Ciliated
Papers: Single-cell transcriptomics of 20 Mouse organs creates a Tabula Muris
